# prednisolone

Organism: Homo sapiens
Source: DSigDB
Evidence: ChEMBL activity

Targets (1):
- NFE2L2 (NFE2 like bZIP transcription factor 2): Potency 58.0 nM
